negative regulation of mesenchymal cell proliferation involved in ureter development
Rattus norvegicus, Gene Ontology annotations

Any process that decreases the frequency, rate or extent of mesenchymal cell proliferation that contributes to the progression of the ureter gland over time. A mesenchymal cell is a cell that normally gives rise to other cells that are organized as three-dimensional masses, rather than sheets.

Identifier: GO:0072200
Parent terms: is a negative regulation of developmental process; is a negative regulation of multicellular organismal process; is a negative regulation of mesenchymal cell proliferation
Regulates: negatively regulates mesenchymal cell proliferation involved in ureter development
Aspect: biological process
Evidence codes: ISO sequence orthology; ISS sequence or structural similarity

Genes annotated directly (1):
- Bmp4 (bone morphogenetic protein 4): involved in, ISS; ISO
